Organism: Homo sapiens
Source: Probes & Drugs

Targets (6):
- HPGD (15-hydroxyprostaglandin dehydrogenase): biochemical pActivity 4.65
- KDM4E (lysine demethylase 4E): biochemical pActivity 4.7
- GAA (alpha glucosidase): biochemical pActivity 4.95
- ALDH1A1 (aldehyde dehydrogenase 1 family member A1): biochemical pActivity 4.4
- MAPT (microtubule associated protein tau): biochemical pActivity 4.4
- HSD17B10 (hydroxysteroid 17-beta dehydrogenase 10): biochemical pActivity 4.9

Compound: PD230773
